Organism: Xenopus laevis
Source: Alliance of Genome Resources disease annotations
Evidence codes: IEA electronic annotation

Associated genes (1):
- enam.L (enamelin L homeolog): implicated via orthology, IEA based on ENAM (Hsa)

Disease: amelogenesis imperfecta type 1B
An amelogenesis imperfecta that has material basis in heterozygous mutation in the enamelin gene (ENAM) on chromosome 4q13.
Identifier: DOID:0110052
Synonyms: AI1B; AIH2; amelogenesis imperfecta type IB; hereditary localized enamel hypoplasia; hypoplastic local amelogenesis imperfecta, autosomal dominant
Parent terms: is a autosomal dominant disease; is a amelogenesis imperfecta
